ceramide binding (GO:0097001)
Homo sapiens, miEAA, GO Annotations indirect mature

microRNAs (326):
hsa-let-7f-2-3p, hsa-miR-106a-5p, hsa-miR-106b-5p, hsa-miR-10a-5p, hsa-miR-10b-5p, hsa-miR-1185-1-3p, hsa-miR-1185-2-3p, hsa-miR-1207-5p, hsa-miR-1224-3p, hsa-miR-1228-3p, hsa-miR-1247-3p, hsa-miR-1255b-2-3p, hsa-miR-125b-5p, hsa-miR-1260a, hsa-miR-1260b, hsa-miR-1273h-3p, hsa-miR-1273h-5p, hsa-miR-1293, hsa-miR-1301-3p, hsa-miR-1305, hsa-miR-132-3p, hsa-miR-1323, hsa-miR-140-5p, hsa-miR-145-5p, hsa-miR-1468-3p,
hsa-miR-149-3p, hsa-miR-15b-5p, hsa-miR-16-5p, hsa-miR-17-5p, hsa-miR-181a-5p, hsa-miR-181b-5p, hsa-miR-181c-5p, hsa-miR-181d-5p, hsa-miR-182-5p, hsa-miR-183-3p, hsa-miR-183-5p, hsa-miR-18a-5p, hsa-miR-18b-5p, hsa-miR-1911-3p, hsa-miR-1911-5p, hsa-miR-1913, hsa-miR-192-5p, hsa-miR-193b-5p, hsa-miR-194-5p, hsa-miR-196a-5p, hsa-miR-197-3p, hsa-miR-203b-5p, hsa-miR-204-3p, hsa-miR-204-5p, hsa-miR-20a-5p,
hsa-miR-20b-5p, hsa-miR-21-5p, hsa-miR-2113, hsa-miR-212-5p, hsa-miR-215-5p, hsa-miR-2355-3p, hsa-miR-24-3p, hsa-miR-2467-3p, hsa-miR-2467-5p, hsa-miR-25-3p, hsa-miR-27b-3p, hsa-miR-297, hsa-miR-29a-3p, hsa-miR-302f, hsa-miR-3064-3p, hsa-miR-3074-3p, hsa-miR-30a-5p, hsa-miR-30b-3p, hsa-miR-30c-1-3p, hsa-miR-30c-2-3p, hsa-miR-3120-3p, hsa-miR-3122, hsa-miR-3157-5p, hsa-miR-3170, hsa-miR-3174,
hsa-miR-3180-5p, hsa-miR-3187-3p, hsa-miR-3192-5p, hsa-miR-32-3p, hsa-miR-32-5p, hsa-miR-320a-3p, hsa-miR-320c, hsa-miR-324-3p, hsa-miR-329-3p, hsa-miR-330-3p, hsa-miR-335-5p, hsa-miR-339-5p, hsa-miR-33a-5p, hsa-miR-33b-5p, hsa-miR-342-3p, hsa-miR-34a-3p, hsa-miR-34b-3p, hsa-miR-3609, hsa-miR-3613-3p, hsa-miR-3614-5p, hsa-miR-3616-5p, hsa-miR-362-3p, hsa-miR-363-3p, hsa-miR-363-5p, hsa-miR-3658,
hsa-miR-3668, hsa-miR-367-3p, hsa-miR-3678-3p, hsa-miR-3686, hsa-miR-3689a-3p, hsa-miR-3689b-3p, hsa-miR-3689c, hsa-miR-3689d, hsa-miR-377-3p, hsa-miR-377-5p, hsa-miR-379-3p, hsa-miR-382-5p, hsa-miR-3909, hsa-miR-3913-5p, hsa-miR-3918, hsa-miR-3919, hsa-miR-3924, hsa-miR-3926, hsa-miR-411-3p, hsa-miR-411-5p, hsa-miR-4262, hsa-miR-4276, hsa-miR-4284, hsa-miR-4312, hsa-miR-4313,
hsa-miR-4314, hsa-miR-4421, hsa-miR-4435, hsa-miR-4436a, hsa-miR-4452, hsa-miR-4460, hsa-miR-4470, hsa-miR-4483, hsa-miR-4484, hsa-miR-4495, hsa-miR-450a-1-3p, hsa-miR-4512, hsa-miR-4524a-3p, hsa-miR-4534, hsa-miR-4537, hsa-miR-455-3p, hsa-miR-4646-5p, hsa-miR-4653-3p, hsa-miR-4659a-3p, hsa-miR-4659b-3p, hsa-miR-4684-5p, hsa-miR-4691-3p, hsa-miR-4691-5p, hsa-miR-4696, hsa-miR-4700-3p,
hsa-miR-4701-5p, hsa-miR-4715-3p, hsa-miR-4716-5p, hsa-miR-4726-3p, hsa-miR-4728-5p, hsa-miR-4735-3p, hsa-miR-4736, hsa-miR-4742-3p, hsa-miR-4747-5p, hsa-miR-4756-3p, hsa-miR-4761-5p, hsa-miR-4763-3p, hsa-miR-4775, hsa-miR-4778-3p, hsa-miR-4778-5p, hsa-miR-4795-5p, hsa-miR-484, hsa-miR-488-5p, hsa-miR-490-3p, hsa-miR-494-3p, hsa-miR-495-5p, hsa-miR-5000-3p, hsa-miR-5008-5p, hsa-miR-5010-3p, hsa-miR-5011-5p,
hsa-miR-511-5p, hsa-miR-515-5p, hsa-miR-5190, hsa-miR-5195-3p, hsa-miR-5196-5p, hsa-miR-5197-5p, hsa-miR-519d-3p, hsa-miR-519d-5p, hsa-miR-519e-5p, hsa-miR-520a-5p, hsa-miR-525-5p, hsa-miR-548a-5p, hsa-miR-548ab, hsa-miR-548ad-5p, hsa-miR-548ae-3p, hsa-miR-548ae-5p, hsa-miR-548ah-3p, hsa-miR-548ah-5p, hsa-miR-548aj-3p, hsa-miR-548aj-5p, hsa-miR-548ak, hsa-miR-548am-3p, hsa-miR-548am-5p, hsa-miR-548an, hsa-miR-548ap-5p,
hsa-miR-548aq-3p, hsa-miR-548aq-5p, hsa-miR-548ar-5p, hsa-miR-548as-3p, hsa-miR-548as-5p, hsa-miR-548au-5p, hsa-miR-548ay-5p, hsa-miR-548az-5p, hsa-miR-548b-5p, hsa-miR-548bb-5p, hsa-miR-548c-3p, hsa-miR-548c-5p, hsa-miR-548d-5p, hsa-miR-548f-5p, hsa-miR-548g-5p, hsa-miR-548h-5p, hsa-miR-548i, hsa-miR-548j-3p, hsa-miR-548j-5p, hsa-miR-548n, hsa-miR-548o-3p, hsa-miR-548o-5p, hsa-miR-548s, hsa-miR-548t-5p, hsa-miR-548w,
hsa-miR-548x-3p, hsa-miR-548x-5p, hsa-miR-548y, hsa-miR-5581-3p, hsa-miR-5582-3p, hsa-miR-559, hsa-miR-567, hsa-miR-5681b, hsa-miR-5695, hsa-miR-5699-3p, hsa-miR-573, hsa-miR-588, hsa-miR-590-3p, hsa-miR-590-5p, hsa-miR-593-3p, hsa-miR-601, hsa-miR-607, hsa-miR-6083, hsa-miR-6086, hsa-miR-6132, hsa-miR-6134, hsa-miR-615-3p, hsa-miR-619-5p, hsa-miR-629-3p, hsa-miR-636,
hsa-miR-646, hsa-miR-647, hsa-miR-6499-3p, hsa-miR-6500-3p, hsa-miR-6506-5p, hsa-miR-6507-5p, hsa-miR-6508-5p, hsa-miR-6513-5p, hsa-miR-6514-5p, hsa-miR-6516-5p, hsa-miR-654-3p, hsa-miR-660-3p, hsa-miR-660-5p, hsa-miR-6718-5p, hsa-miR-6721-5p, hsa-miR-6730-5p, hsa-miR-6732-3p, hsa-miR-6745, hsa-miR-6748-5p, hsa-miR-6749-3p, hsa-miR-6752-3p, hsa-miR-6756-5p, hsa-miR-6758-5p, hsa-miR-676-3p, hsa-miR-6766-5p,
hsa-miR-6768-3p, hsa-miR-6769a-5p, hsa-miR-6769b-5p, hsa-miR-6779-5p, hsa-miR-6780a-5p, hsa-miR-6781-5p, hsa-miR-6785-5p, hsa-miR-6788-5p, hsa-miR-6792-3p, hsa-miR-6799-5p, hsa-miR-6807-5p, hsa-miR-6813-3p, hsa-miR-6818-3p, hsa-miR-6830-3p, hsa-miR-6832-5p, hsa-miR-6836-5p, hsa-miR-6842-3p, hsa-miR-6844, hsa-miR-6847-3p, hsa-miR-6851-5p, hsa-miR-6852-3p, hsa-miR-6854-5p, hsa-miR-6855-5p, hsa-miR-6856-5p, hsa-miR-6875-3p,
hsa-miR-6880-5p, hsa-miR-6883-5p, hsa-miR-6890-3p, hsa-miR-6890-5p, hsa-miR-6895-3p, hsa-miR-7-5p, hsa-miR-7106-5p, hsa-miR-7113-3p, hsa-miR-7150, hsa-miR-744-5p, hsa-miR-7847-3p, hsa-miR-7851-3p, hsa-miR-7852-3p, hsa-miR-7977, hsa-miR-8067, hsa-miR-8070, hsa-miR-8078, hsa-miR-8082, hsa-miR-8485, hsa-miR-877-5p, hsa-miR-887-5p, hsa-miR-889-5p, hsa-miR-92a-3p, hsa-miR-92b-3p, hsa-miR-93-5p,
hsa-miR-95-5p
